GO term: positive regulation of mRNA catabolic process
Species: Danio rerio
Database: Gene Ontology annotations
Description: Any process that increases the rate, frequency, or extent of a mRNA catabolic process, the chemical reactions and pathways resulting in the breakdown of RNA, ribonucleic acid, one of the two main type of nucleic acid, consisting of a long, unbranched macromolecule formed from ribonucleotides joined in 3',5'-phosphodiester linkage.
Identifier: GO:0061014
Parent terms: is a positive regulation of catabolic process; is a regulation of mRNA catabolic process; is a positive regulation of mRNA metabolic process
Regulates: positively regulates mRNA catabolic process
Child terms with annotated genes: positive regulation of nuclear-transcribed mRNA poly(A) tail shortening (3); mRNA destabilization (44); positive regulation of nuclear-transcribed mRNA catabolic process, deadenylation-dependent decay (8); positive regulation of nuclear-transcribed mRNA catabolic process, nonsense-mediated decay (1)
Aspect: biological process
Evidence codes: IEA electronic annotation

Genes annotated directly (1):
- mettl16 (methyltransferase 16, N6-methyladenosine): involved in, IEA

Further genes annotated to more specific terms (46):
ago2, ago3b, alkbh5, cnot1, cnot2, cnot3a, cnot4a, cnot6l, cnot7, cnot9, dcp1a, dcps, dicer1, dis3l2, fxr1, helz, mettl14, mettl3, mov10b.1, mov10b.2, nocta, noctb, pabpn1l, pan2, pan3,
parn, patl1, patl2, pde12, plekhn1, rbm24a, rc3h1b, samd4a, sb:cb81, tnrc6c1, tut1, tut4, tut7, upf1, ythdf2, zc3h12aa, zc3h12ab, zfp36l1a, zfp36l2, zgc:114130, zgc:162730
